Organism: Candida tropicalis MYA-3404
Source: Gene Ontology annotations
Aspect: biological process
Evidence codes: IEA electronic annotation

Genes annotated directly (3):
- RPB7: acts upstream of or within, IEA
- TAF19 (Taf19p): acts upstream of or within, IEA
- SPT3 (transcriptional regulator): acts upstream of or within, IEA

Further genes annotated to more specific terms (13):
SPT6, CTRG_01397, CTRG_00276, GCN5, TBP1, TOA2, TFG1, CTRG_03347, CTRG_01089, NGG1, SEN1, CDC68, CTRG_02619

GO term: transcription by RNA polymerase II
The synthesis of RNA from a DNA template by RNA polymerase II (RNAP II), originating at an RNA polymerase II promoter. Includes transcription of messenger RNA (mRNA) and certain small nuclear RNAs (snRNAs).
Identifier: GO:0006366
Synonyms: transcription from Pol II promoter; transcription from RNA polymerase II promoter
Parent terms: is a DNA-templated transcription
Child terms with annotated genes: transcription initiation at RNA polymerase II promoter (10); transcription elongation by RNA polymerase II (2); termination of RNA polymerase II transcription (1)
